Organism: Homo sapiens
Source: Harmonizome
Sets of genes/proteins extracted from pathway figures in research publications using optical character recognition, updated for 2024

## PMC2854249__F1
Mammalian autophagy: core molecular machinery and signaling regulation (Pathway Figure Optical Character Recognition, )
Genes: AMBRA1, TP53INP2, ULK1, UVRAG, VMP1

## PMC3114084__F2
Titin domain arrangement in the cardiac sarcomere and connectivity within a mechanical signaling network (Pathway Figure Optical Character Recognition, )
Genes: FHL1, FHL2, NBR1

## PMC3064126__F6
PHEX, DMP1, matrix extracellular phosphoglycoprotein (MEPE), and ASARM peptides are proposed to dynamically regulate FGF23 expression in bone (Pathway Figure Optical Character Recognition, )
Genes: DMP1, FGF23, PHEX, VIT

## PMC2945208__F1
KEEPING AN EYE ON RETINOBLASTOMA CONTROL OF HUMAN EMBRYONIC STEM CELLS (Pathway Figure Optical Character Recognition, )
Genes: CDC25A, CDK2, CDK6

## PMC3249400__F4
AMP-activated protein kinase (AMPK) signaling pathway coordinates cell growth, autophagy, & metabolism (Pathway Figure Optical Character Recognition, )
Genes: CRY1, FASN, HDAC5, SIRT1

## PMC3123543__F4
Overlaid networks predicted by the PLS method and generated by IPA pathway designer (Pathway Figure Optical Character Recognition, )
Genes: ELF2, EREG, MIDN, TES

## PMC2916406__F7
New model for a novel role of p38 MAPK in the DNA damage response in cancer cells (Pathway Figure Optical Character Recognition, )
Genes: ATM, ATR, CDK1

## PMC2975074__F3
Cell stress response: activation of the aggresome pathway, HSPs, and transcriptional response (Pathway Figure Optical Character Recognition, )
Genes: HDAC6, HSF1, VCP

## PMC3157194__F4
Interaction between MAPK signaling pathway-related genes and miRNAs (Pathway Figure Optical Character Recognition, )
Genes: EGFR, FOS, KRAS, MRAS, NLK, NTF3

## PMC2728746__F7
Proposed model for the mitogen-activated protein kinase kinase 4 (MEK4) regulation of human prostate cell motility and for its inhibition by genistein (Pathway Figure Optical Character Recognition, )
Genes: ENG, MAPKAPK2, SMAD1, SMAD3

## PMC3011892__F4
Cell cycle pathway containing Treponema denticola differentially regulated genes in calvarial bone compared with sham-infected controls at P ≤ 0.05, adapted from Pathway Express and using the Kyoto Encyclopedia of Genes and Genomes nomenclature (Pathway Figure Optical Character Recognition, )
Genes: BUB3, CDK2, CDK7, MYT1, PCNA

## PMC2740411__F8
Transcriptional regulation of cell cycle arrest gene p21 by ZBTB5 (Pathway Figure Optical Character Recognition, )
Genes: BCOR, SP1, ZBTB5

## PMC2883511__F1
Signaling pathways and targets for LAM (Pathway Figure Optical Character Recognition, )
Genes: EIF4E, MTOR, PDK1, RHEB, RHO

## PMC2861543__F6
Differential role for endocytosis in receptor-dependent Nox1 generation of ROS and activation of cellular signalling (Pathway Figure Optical Character Recognition, )
Genes: ATF1, EGFR, NOX1

## PMC2815088__F6
Hexosamine Signaling Pathway: O-GlcNAc cycling in feast or famine (Pathway Figure Optical Character Recognition, )
Genes: MTOR, OGA, OGT, POLI

## PMC3163839__F2
Sirt1 activity as it relates to AD etiology (Pathway Figure Optical Character Recognition, )
Genes: ADAM10, FOXO3, RARB, SIRT1

## PMC3160087__F7
Model of the role of the Nodal and Cripto signaling pathways in mouse XEN cell differentiation (Pathway Figure Optical Character Recognition, )
Genes: NODAL, SMAD2, SMAD4, CRIPTO

## PMC3203691__F3
CXCL10/IP-10 in Infectious Diseases Pathogenesis and Potential Therapeutic Implications (Pathway Figure Optical Character Recognition, )
Genes: CD4, CXCL9, ICAM1, IFNG

## PMC2834542__F5
Actin cytoskeleton signaling pathway as represented by Ingenuity Pathway Analysis (Pathway Figure Optical Character Recognition, )
Genes: ATR, CRK, RHOA

## PMC3057579__F9
Hypothetical diaphragm of HS7 induced apoptosis and inhibition of Wnt/Beta-catenin signaling pathway in HT-29 colon cancer cells (Pathway Figure Optical Character Recognition, )
Genes: BAX, CTNNB1, MMP7, TEF

## PMC2722780__F8
Putative BK-BKAP interactions derived from the BK interactome in mouse cochlea (Pathway Figure Optical Character Recognition, )
Genes: BAD, GAPDH, LIN7C, SET

## PMC3242881__F6a
Src REGULATES SPHINGOSINE-1-PHOSPHATE MEDIATED SMOOTH MUSCLE CELL MIGRATION (Pathway Figure Optical Character Recognition, )
Genes: GSK3B, S1PR1, S1PR3, SRC

## PMC2847412__F1
Endoplasmic reticulum stress response as a potential therapeutic target in multiple sclerosis (Pathway Figure Optical Character Recognition, )
Genes: ATF4, ATF6, ATF6B, EIF2A, F11, XBP1

## PMC3102743__F7
Nodal-Dependent Mesendoderm Specification Requires the Combinatorial Activities of FoxH1 and Eomesodermin (Pathway Figure Optical Character Recognition, )
Genes: EOMES, FOXH1, NODAL, SOX17

## PMC3080858__F6
PDP-1 Links the TGFB and IIS Pathways to Regulate Longevity, Development, and Metabolism (Pathway Figure Optical Character Recognition, )
Genes: AKT1, AKT2, IGF1, PDK1, PDP1, SKI

## PMC2869518__F3
Proximal signaling events in the TCR-coupled signaling pathway (Pathway Figure Optical Character Recognition, )
Genes: CD4, CDC42, GRB2, LAT, LCK

## PMC3030733__F1
Interventions in nuclear factor erythroid 2-related factor 2-Kelch-like ECH-associated protein 1 signaling pathway (Pathway Figure Optical Character Recognition, )
Genes: KEAP1, MAF, NQO1

## PMC3152870__F4
Signalling pathway of type III interferons (IFNs) compared with type II and type I IFNs (Pathway Figure Optical Character Recognition, )
Genes: IFNG, IFNGR1, IFNGR2, IRF9, STAT1

## PMC3109859__F6
Finding Homes for Orphan Cytochrome P450s: CYP4V2 and CYP4F22 in Disease States (Pathway Figure Optical Character Recognition, )
Genes: ALOX12B, ALOXE3, CYP4F22

## PMC3124513__F6
Integrated Bio-Entity Network: A System for Biological Knowledge Discovery (Pathway Figure Optical Character Recognition, )
Genes: CEBPA, FPR1, IL2, KCNK3, PTK2B, TPM3


Collection: PFOCR Pathway Figure Associations 2024
